Organism: Homo sapiens
Source: MSigDB 2026.2.Hs, BioCarta pathways

Members (19):
- MAPK14 (mitogen-activated protein kinase 14)
- CD3D (CD3 delta subunit of T-cell receptor complex)
- CCR5 (C-C motif chemokine receptor 5)
- ETV5 (ETS variant transcription factor 5)
- JUN (Jun proto-oncogene, AP-1 transcription factor subunit)
- IL18R1 (interleukin 18 receptor 1)
- IL18 (interleukin 18)
- CXCR3 (C-X-C motif chemokine receptor 3)
- TYK2 (tyrosine kinase 2)
- MAPK8 (mitogen-activated protein kinase 8)
- IL12RB1 (interleukin 12 receptor subunit beta 1)
- JAK2 (Janus kinase 2)
- STAT4 (signal transducer and activator of transcription 4)
- CD247 (CD247 molecule)
- CD3E (CD3 epsilon subunit of T-cell receptor complex)
- IL12RB2 (interleukin 12 receptor subunit beta 2)
- CD3G (CD3 gamma subunit of T-cell receptor complex)
- IFNG (interferon gamma)
- MAP2K6 (mitogen-activated protein kinase kinase 6)

Gene set: BIOCARTA_IL12_PATHWAY
IL12 and Stat4 Dependent Signaling Pathway in Th1 Development. Interleukin-12 (IL-12) promotes cell-mediated immunity by inducing Th1 cell differentiation and activation of both T cells and NK cells. Dendritic cells and macrophages in peripheral tissues act as antigen presenting cells and secrete IL-12 as one component of the antigen response, Th1 differentiation. The role of IL-12 in cellular immunity is largely mediated by the STAT-4 transcription factor. STAT-4 is essential for IL-12 activity and the phenotype of mice lacking STAT-4 is very similar to the phenotype of mice lacking the IL-12 receptor or IL-12. The role of IL-12 in Th1 differentiation may not be to induce the Th1 cell fate, but to stimulate growth of cells determined for the Th1 cell fate by the T-bet transcription factor. Several signaling pathways contribute to IL-12 activation of STAT-4 to regulate cell-mediated immune responses. The JAK kinases such as JAK2 and TYK2 interact with the activated IL-12 receptor and tyrosine phosphorylate the IL-12 receptor and STAT-4. IL-12 also activates a map kinase pathway activating the map kinase kinase MKK6 and p38. Phosphorylation of STAT-4 on serine 721 by p38 contributes to the full transcriptional activation of genes by STAT-4. Some of the events downstream of IL-12 appear to include genes activated indirectly by STAT-4, such as genes activated by the transcription factor ERM. ERM is in the Ets family of transcription factors, is activated by IL-12 and activates IL-12 inducible genes such as Interferon-gamma that are not activated by STAT-4 itself. Interferon-gamma transcription in T cells is also activated by other signals such as from the T cell receptor. Other proteins activated transcriptionally downstream of IL-12 and STAT-4 include the chemokine receptor CCR5 and IL-18 and its receptor. Some viruses, including HIV, repress cell-mediated immunity by blocking IL-12 signaling.
